Curated Gene Ontology annotations of one organism
Evidence codes: ISS sequence or structural similarity

G protein-coupled opsin signaling pathway (biological process, GO:0016056)
- RHO (Rhodopsin): involved in, ISS

absorption of visible light (biological process, GO:0016038)
- RHO: involved in, ISS

transducin-mediated opsin signaling pathway (biological process, GO:0141190)
- RHO: involved in, ISS

11-cis retinal binding (molecular function, GO:0005502)
- RHO: enables, ISS

G protein-coupled photoreceptor activity (molecular function, GO:0008020)
- RHO: enables, ISS

membrane (cellular component, GO:0016020)
- RHO: located in, ISS

photoreceptor disc membrane (cellular component, GO:0097381)
- RHO: located in, ISS

plasma membrane (cellular component, GO:0005886)
- RHO: located in, ISS

Organism: Bufo bufo
